Disease: Diamond-Blackfan anemia 8
Species: Homo sapiens
Database: GenCC gene-disease validity submissions
Identifier: MONDO:0012939

Genes (1):
- RPS7 (ribosomal protein S7): strong (autosomal dominant, Labcorp Genetics (formerly Invitae)) PMID:23718193 PMID:25424902; strong (autosomal dominant, PanelApp Australia) PMID:19061985 PMID:23718193
